GO term: isopentenyl diphosphate biosynthetic process, mevalonate pathway
Species: Candidozyma auris
Database: Gene Ontology annotations
Description: The chemical reactions and pathways resulting in the formation of isopentenyl diphosphate, via the intermediate mevalonate. This pathway converts acetate, in the form of acetyl-CoA, to isopentenyl diphosphate (IPP), the fundamental unit in isoprenoid biosynthesis, through a series of mevalonate intermediates.
Identifier: GO:0019287
Synonyms: Ac-MVA pathway; acetate-mevalonate pathway; isopentenyl diphosphate anabolism, mevalonate pathway; isopentenyl diphosphate biosynthetic process via mevalonate; isopentenyl diphosphate formation, mevalonate pathway; isopentenyl diphosphate synthesis, mevalonate pathway
Parent terms: is a acetyl-CoA metabolic process; is a isopentenyl diphosphate biosynthetic process
Aspect: biological process
Evidence codes: IEA electronic annotation

Genes annotated directly (2):
- B9J08_001266: acts upstream of or within, IEA
- HMG1 (hydroxymethylglutaryl-CoA reductase (NADPH) HMG1): acts upstream of or within, IEA
